# phosphatidylinositol binding

Organism: Mus musculus
Source: miEAA, miRPathDB GO Molecular function mature

microRNAs (3):
- mmu-miR-1a-3p
- mmu-miR-206-3p
- mmu-miR-222-3p
